Organism: Homo sapiens
Source: Harmonizome dataset HumanCyc Pathways
Set type: pathway
Association: protein-pathway associations from curated pathways
Measurement: association by literature curation

Genes (7):
ALDH5A1, GLUD1, GLUD2, GAD1, ABAT, GLUL, GAD2

Gene set: GABA shunt
The chemical reactions and pathways resulting in the formation of succinate from glutamate. Also known as GABA (gamma-aminobutyrate) shunt since it channels glutamate into the TCA cycle bypassing two steps of that cycle. There are three enzymes involved in the GABA shunt: glutamate decarboxylase (GAD), GABA aminotransferase (GABA-TA), and succinate semialdehyde dehydrogenase (SSADH). These three enzymes acting in concert to convert glutamate into succinate. The GABA shunt is predominantly associated with neurotransmission in the mammalian brain. It is also present in nonneuronal cells, in plants, in unicellular eukaryotes, and in prokaryotes. (Gene Ontology, GO_0006540)
Link: http://humancyc.org/HUMAN/NEW-IMAGE?type=PATHWAY&object=GLUDEG-I-PWY
